Disease: maturity-onset diabetes of the young
Species: Homo sapiens
Database: Alliance of Genome Resources disease annotations
Description: A diabetes mellitus that has material basis in autosomal dominant inheritance of mutations in the MODY genes impacting beta-cell function, typically occurring before 25 years of age and caused by primary insulin secretion defects.
Identifier: DOID:0050524
Synonyms: Mason-type diabetes; maturity-onset diabetes mellitus in young; MODY
Parent terms: is a autosomal dominant disease; is a diabetes mellitus
Child terms with annotated genes: Fanconi renotubular syndrome 4 (1); maturity-onset diabetes of the young type 1 (2); maturity-onset diabetes of the young type 2 (1); renal cysts and diabetes syndrome (1); maturity-onset diabetes of the young type 3 (1); maturity-onset diabetes of the young type 4 (1); maturity-onset diabetes of the young type 6 (1); maturity-onset diabetes of the young type 8 (1); maturity-onset diabetes of the young type 7 (1); maturity-onset diabetes of the young type 9 (1); maturity-onset diabetes of the young type 10 (1); maturity-onset diabetes of the young type 11 (1); maturity-onset diabetes of the young type 13 (1); maturity-onset diabetes of the young type 14 (1)
Evidence codes: IAGP association of genotype and phenotype; IEA electronic annotation

Associated genes (13):
- ABCC8 (ATP binding cassette subfamily C member 8): implicated, IAGP
- GCK (glucokinase): implicated via orthology, IEA based on GLK1 (Sce)
- HK1 (hexokinase 1): implicated via orthology, IEA based on GLK1 (Sce)
- HK2 (hexokinase 2): implicated via orthology, IEA based on GLK1 (Sce)
- HK3 (hexokinase 3): implicated via orthology, IEA based on GLK1 (Sce)
- HKDC1 (hexokinase domain containing 1): implicated via orthology, IEA based on GLK1 (Sce)
- HNF1A (HNF1 homeobox A): implicated, IAGP PMID:23674172
- HNF4A (hepatocyte nuclear factor 4 alpha): implicated via orthology, IEA based on Hnf4 (Dme)
- HNF4G (hepatocyte nuclear factor 4 gamma): implicated via orthology, IEA based on Hnf4 (Dme)
- INS (insulin): implicated via orthology, IEA based on Ins2 (Mmu)
- MAFA (MAF bZIP transcription factor A): implicated via orthology, IEA based on Mafa (Mmu)
- PDX1 (pancreatic and duodenal homeobox 1): implicated via orthology, IEA based on Pdx1 (Mmu)
- TGM2 (transglutaminase 2): implicated via orthology, IEA based on Tgm2 (Mmu)

Further genes annotated to more specific terms (8):
APPL1, BLK, CEL, HNF1B, KCNJ11, KLF11, NEUROD1, PAX4
